# Spermatozoa

Organism: Homo sapiens
Source: Enrichr library PanglaoDB Augmented 2021
Set type: marker genes of a cell type
Resource: https://panglaodb.se/

Genes (108):
- ABCA1 (ATP binding cassette subfamily A member 1)
- ABHD2 (abhydrolase domain containing 2, acylglycerol lipase)
- ADAM28 (ADAM metallopeptidase domain 28)
- ADH1C (alcohol dehydrogenase 1C (class I), gamma polypeptide)
- ALDH1A1 (aldehyde dehydrogenase 1 family member A1)
- ALDH1L1 (aldehyde dehydrogenase 1 family member L1)
- ALDH2 (aldehyde dehydrogenase 2 family member)
- ANKRD66 (ankyrin repeat domain 66)
- ANKUB1 (ankyrin repeat and ubiquitin domain containing 1)
- APOBEC4 (apolipoprotein B mRNA editing enzyme catalytic polypeptide like 4)
- APOL6 (apolipoprotein L6)
- AQP9 (aquaporin 9)
- ASAH1 (N-acylsphingosine amidohydrolase 1)
- C11orf97 (chromosome 11 open reading frame 97)
- C1orf87 (chromosome 1 open reading frame 87)
- C1QA (complement C1q A chain)
- C1QB (complement C1q B chain)
- C1QC (complement C1q C chain)
- C2 (complement C2)
- C3 (complement C3)
- CCDC170 (coiled-coil domain containing 170)
- CCPG1 (cell cycle progression 1)
- CD14 (CD14 molecule)
- CD163 (CD163 molecule)
- CD302 (CD302 molecule)
- CD38 (CD38 molecule)
- CD74 (CD74 molecule)
- CES1 (carboxylesterase 1)
- CFLAR (CASP8 and FADD like apoptosis regulator)
- CHL1 (cell adhesion molecule L1 like)
- CIMIP1 (ciliary microtubule inner protein 1)
- CLIC6 (CLIC family member 6)
- CLMN (calmin)
- CLN5 (CLN5 lysosomal BMP synthase)
- CP (ceruloplasmin)
- CPEB4 (cytoplasmic polyadenylation element binding protein 4)
- CPM (carboxypeptidase M)
- CSF1R (colony stimulating factor 1 receptor)
- CTSS (cathepsin S)
- CYP27A1 (cytochrome P450 family 27 subfamily A member 1)
- CYP2A13 (cytochrome P450 family 2 subfamily A member 13)
- DDO (D-aspartate oxidase)
- DHRS9 (dehydrogenase/reductase 9)
- DNAH12 (dynein axonemal heavy chain 12)
- DNAJC3 (DnaJ heat shock protein family (Hsp40) member C3)
- ERICH3 (glutamate rich 3)
- EVI5 (ecotropic viral integration site 5)
- FAM20A (FAM20A golgi associated secretory pathway pseudokinase)
- FAM216B (family with sequence similarity 216 member B)
- FGL2 (fibrinogen like 2)
- FMO2 (flavin containing dimethylaniline monoxygenase 2)
- FMO3 (flavin containing dimethylaniline monoxygenase 3)
- FMO5 (flavin containing dimethylaniline monoxygenase 5)
- FPR3 (formyl peptide receptor 3)
- GAS7 (growth arrest specific 7)
- GPR55 (G protein-coupled receptor 55)
- GSAP (gamma-secretase activating protein)
- HLA-DMB (major histocompatibility complex, class II, DM beta)
- HLA-DPA1 (major histocompatibility complex, class II, DP alpha 1)
- HLA-DPB1 (major histocompatibility complex, class II, DP beta 1)
- HLA-DRA (major histocompatibility complex, class II, DR alpha)
- HNMT (histamine N-methyltransferase)
- HSPA2 (heat shock protein family A (Hsp70) member 2)
- HVCN1 (hydrogen voltage gated channel 1)
- IL1R1 (interleukin 1 receptor type 1)
- IL33 (interleukin 33)
- IRAK3 (interleukin 1 receptor associated kinase 3)
- KCNE1 (potassium voltage-gated channel subfamily E regulatory subunit 1)
- KCNE3 (potassium voltage-gated channel subfamily E regulatory subunit 3)
- KCNJ2 (potassium inwardly rectifying channel subfamily J member 2)
- L3MBTL4 (L3MBTL histone methyl-lysine binding protein 4)
- LDHC (lactate dehydrogenase C)
- LOC102723475 (potassium voltage-gated channel subfamily E regulatory subunit 1B)
- LRRK2 (leucine rich repeat kinase 2)
- MAP3K19 (mitogen-activated protein kinase kinase kinase 19)
- MGLL (monoglyceride lipase)
- MPEG1 (macrophage expressed 1)
- MRC1 (mannose receptor C-type 1)
- MS4A6A (membrane spanning 4-domains A6A)
- MSR1 (macrophage scavenger receptor 1)
- MTMR10 (myotubularin related protein 10)
- NKAPL (NFKB activating protein like)
- NWD1 (NACHT and WD repeat domain containing 1)
- ODF1 (outer dense fiber of sperm tails 1)
- OMG (oligodendrocyte myelin glycoprotein)
- PIGR (polymeric immunoglobulin receptor)
- PLA1A (phospholipase A1 member A)
- PLD1 (phospholipase D1)
- PPARA (peroxisome proliferator activated receptor alpha)
- PRKAA2 (protein kinase AMP-activated catalytic subunit alpha 2)
- RASSF4 (Ras association domain family member 4)
- SGK1 (serum/glucocorticoid regulated kinase 1)
- SLC31A1 (solute carrier family 31 member 1)
- SLC8A1 (solute carrier family 8 member A1)
- SLCO2B1 (solute carrier organic anion transporter family member 2B1)
- SMIM14 (small integral membrane protein 14)
- SOD2 (superoxide dismutase 2)
- ST3GAL6 (ST3 beta-galactoside alpha-2,3-sialyltransferase 6)
- TEKT1 (tektin 1)
- TEX26 (testis expressed 26)
- TLR4 (toll like receptor 4)
- TMCO5A (transmembrane and coiled-coil domains 5A)
- TMEM176A (transmembrane protein 176A)
- TMEM220 (transmembrane protein 220)
- VNN1 (vanin 1)
- VNN3P (vanin 3, pseudogene)
- VSIG4 (V-set and immunoglobulin domain containing 4)
- WFDC6 (WAP four-disulfide core domain 6)
